vascular wound healing (GO:0061042)
Rattus norvegicus, miEAA, GO Annotations indirect mature

microRNAs (4):
rno-miR-150-5p, rno-miR-29b-3p, rno-miR-203a-3p, rno-miR-29a-3p
